# lysosome organization

Organism: Macaca mulatta
Source: Gene Ontology annotations
Aspect: biological process
Evidence codes: IBA biological aspect of ancestor; IEA electronic annotation

A process that is carried out at the cellular level which results in the assembly, arrangement of constituent parts, or disassembly of a lysosome. A lysosome is a cytoplasmic, membrane-bounded organelle that is found in most animal cells and that contains a variety of hydrolases.

Genes annotated directly (5):
- TFEB (transcription factor EB): involved in, IEA; IBA
- VPS18 (VPS18 core subunit of CORVET and HOPS complexes): involved in, IBA; IEA
- GAA (alpha glucosidase): involved in, IBA; IEA
- GNPTAB (N-acetylglucosamine-1-phosphate transferase subunits alpha and beta): involved in, IBA; IEA
- FHIP1B (FHF complex subunit HOOK interacting protein 1B): involved in, IEA; IBA

Genes annotated directly: involved in, IBA (9):
- ACP2 (acid phosphatase 2, lysosomal)
- AP3B2 (adaptor related protein complex 3 subunit beta 2)
- AP3B1 (adaptor related protein complex 3 subunit beta 1)
- LYST (lysosomal trafficking regulator)
- CLVS1 (clavesin 1)
- CLVS2 (clavesin 2)
- CLN5 (CLN5 lysosomal BMP synthase)
- MFSD8 (major facilitator superfamily domain containing 8)
- TMEM106B (transmembrane protein 106B)

Genes annotated directly: involved in, IEA (18):
TPCN2, HOOK1, HPS4, ABCA1, PDZD8, GRN, TFE3, ZFYVE26, GBA1, LRRK2, HOOK2, MBTPS1, LYSET, LAMTOR1, MYO7A, HOOK3, ZKSCAN3, AKTIP

Further genes annotated to more specific terms (16):
RAB39A, CORO1A, CLN3, ATP10B, OSBPL9, RAB34, RAB7A, ARF5, SRPX, RUFY4, RAB20, OSBPL11, PIKFYVE, OSBPL10, TMEM175, RAB7B

Identifier: GO:0007040
Synonyms: lysosome organisation
Parent terms: is a lytic vacuole organization
Child terms with annotated genes: phagolysosome assembly (10); lysosomal membrane organization (6)
